# admsc genes

Organism: Homo sapiens
Source: Enrichr library Enrichr Users Contributed Lists 2020
Set type: gene lists contributed by users
Resource: https://maayanlab.cloud/Enrichr

Genes (9):
ANO2, CDHR1, EFCAB10, EPHA5, KIAA0319, KLHL33, LRGUK, SFN, TFCP2L1
